establishment of centrosome localization
Homo sapiens, Harmonizome dataset GO Biological Process Annotations 2023

The directed movement of the centrosome to a specific location. (Gene Ontology, GO_0051660)

Link: http://amigo.geneontology.org/amigo/term/GO_0051660
Set type: biological process
Association: gene-biological process associations from curated gene annotations
Measurement: association by literature curation

Genes (8):
CEP83, DLG1, EZR, MAD2L1, MISP, PARD3, PARD3B, PKHD1
